GO term: fructose 6-phosphate aldolase activity
Species: Xenopus tropicalis
Database: Gene Ontology annotations
Description: Catalysis of the reaction: D-fructose-6-phosphate = dihydroxyacetone + D-glyceraldehyde-3-phosphate.
Identifier: GO:0097023
Parent terms: is a aldehyde-lyase activity
Aspect: molecular function
Evidence codes: IEA electronic annotation

Genes annotated directly (1):
- dcph1 (damage control phosphatase 1): enables, IEA
